RNA polymerase III assembly
Aspergillus nidulans FGSC A4, Gene Ontology annotations

The aggregation, arrangement and bonding together of a set of components to form the eukaryotic RNA polymerase III complex.

Identifier: GO:1990115
Synonyms: DNA-directed RNA polymerase III complex assembly; RNA Polymerase III complex assembly
Parent terms: is a protein-containing complex assembly
Aspect: biological process
Evidence codes: IBA biological aspect of ancestor

Genes annotated directly (1):
- ANIA_01205 (prefoldin subunit 5): involved in, IBA
